# non-canonical NF-kappaB signal transduction

Organism: Drosophila melanogaster
Source: Gene Ontology annotations
Aspect: biological process
Evidence codes: IBA biological aspect of ancestor

An intracellular signaling cassette characterized by the NIK-dependent processing and activation of NF-kappaB. Begins with activation of the NF-kappaB-inducing kinase (NIK), which in turn phosphorylates and activates IkappaB kinase alpha (IKKalpha). IKKalpha phosphorylates the NF-kappa B2 protein (p100) leading to p100 processing and release of an active NF-kappaB (p52). The non-canonical NF-kappaB signaling pathway is generally activated by ligands of the TNF receptor superfamily, including lymphotoxin beta (LTB), CD40, OX40, RANK, TWEAK and B cell-activating factor (BAFF).

Genes annotated directly (2):
- Dif (Dorsal-related immunity factor): involved in, IBA
- dl (dorsal): involved in, IBA

Identifier: GO:0038061
Synonyms: NIK-IKK kinase cascade; NIK-IKK signaling pathway; NIK-IKK-alpha cascade; NIK/NF-kappaB cascade; NIK/NF-kappaB signal transduction; NIK/NF-kappaB signaling
Parent terms: is a intracellular signaling cassette
